# MYB67 (AT3G12720) (part 3 of 5)

Organism: Arabidopsis thaliana
Source: AGRIS AtRegNet

DAP-seq targets, PMID 27203113, continued:
AT3G42798, AT1G32970, YUC6, AT4G02900, EXPA5, AT5G47540, EXPA10, AT4G30910, SEC61 BETA, AT1G06840, AT2G16225, AT4G26030, AT5G43960, HAM1, AT2G04410, AT3G42835, AT3G11150, AT5G27400, AT5G52190, AT3G22142, LHCB2.1, AT3G01410, AT3G30147, ERD4, PRA1.B1,
NPGR2, AT4G27570, AT2G19700, AT1G33475, AT1G15260, AT5G42050, AT2G45290, AT1G18460, Pol{lambda}, AT2G38390, FKGP, AT2G44330, AT5G26070, AHG1, AT1G34750, AT4G08275, AT5G01290, AT1G21490, CBP60G, AT2G27740, AtSPO22, AT3G31023, NAC071, AT1G03730, SRG3,
MET1, CSLE1, MYB73, AT4G19610, AT59, GDU1, AT3G51050, AT5G55950, AT5G16040, AT3G57710, PERK5, AT4G23040, AT3G54680, AT2G10000, AT5G24240, AT5G34840, AT5G02502, GAUT12, AT3G12590, ORP1B, ECH2, AT5G10745, ITPK4, DMC1, AT4G30450,
PAL2, AT1G64600, AT5G58150, AT4G21060, CRK41, LEW1, ENODL20, AT5G32628, AT1G52855, AT5G54520, AT1G61970, AT5G53360, AT2G26090, PSD3, AT3G08620, AT3G08000, GH9B9, DAL1, AT5G27920, EMB3119, AT5G44585, AT3G25060, AT2G04865, ABCG6, GolS10,
AT4G01810, AT1G71250, ALDH3F1, AT3G02242, ATHM3, AT3G50610, TT8, AT2G42300, AT5G57580, AT3G06450, AT3G01270, BLH7, AT2G25590, AT4G03813, CPK17, AT2G11460, TEL2, AT4G20880, PIP3, AT3G13480, MYB79, AT3G61200, BRIZ2, AT5G65470, NAGS1,
iqd33, AT5G28673, PYL10, LCR1, HAM4, CYTC6A, AT1G55820, AT1G13470, ATMPK13, AT2G48000, MYB60, AT3G01490, AT5G14440, AT5G67630, TGA1, AT5G42000, AT-HSFB2B, scpl21, AT5G27889, AT1G05080, FLA12, NTT1, BZIP9, AT1G44478, AT3G53590,
AT1G70885, AT4G05590, RECQL2, AT2G01460, AT3G46400, AT2G22482, AT4G03565, UTR5, KCS7, AT5G37230, AT1G29570, AT3G15600, NF-YC6, CYP87A2, AT3G33142, AT1G28250, BASS2, AT3G28670, AT1G03545, SCAMP4, AT5G65740, AT3G03773, AT5G08690, AT5G56075, AT4G01860,
AT3G53680, AT1G77200, AT3G62040, AT3G21810, SK13, FLA16, AT3G47190, Haspin, AT4G12000, AT1G69140, PPD1, AT1G43600, LCR7, AT3G21400, AT3G16280, AT1G04700, RH20, AT1G78310, AT5G01090, AT3G63450, PFD3, AT3G51720, AT3G22968, AT5G51180, FMA,
FK, AT5G10525, TKPR2, AT4G26582, AT3G12760, AT4G36960, FRK1, CID12, AT1G21400, GSK1, AT2G27720, PRK6, RHS8, PAP27, CAP1, AT4G32610, LSM6B, AT1G48610, AT4G23635, SPL7, RALFL8, OEP16-1, AT4G17360, AT2G06040, AT1G60230,
AT2G28410, RPS10B, AT2G28150, AT1G61850, CYP705A9, AT2G20110, AT2G27660, AT4G23000, AT3G28020, AT2G24580, AT3G59230, DGL, AT4G11570, AT4G31115, AT1G71970, AT2G45530, PHT1;6, PRK4, CCT2, UMAMIT9, AT3G22550, AT1G51250, AT3G11280, AT1G14950, PRMT4B,
AT4G31420, HB31, JMJ18, MEF1, AT1G10020, AT4G13790, AT4G17960, AT1G22600, CYP79F2, AT4G21215, NFU1, AT3G18860, AT5G59770, TOPP6, AT2G23440, DCP5, AT5G11070, AT1G70600, RWP1, AT2G10600, AT1G31240, AT5G46070, AT5G02990, AT1G68905, AT2G35387,
AT2G34890, XYLT, AT2G31140, AT1G78400, RBL15, AT3G59080, OLI2, AT2G26200, AT5G14680, AT1G74150, UBA1, AT5G36280, AT4G02660, AT2G36680, AT1G52130, PIN1, PIE1, AT5G62710, AT5G17370, CAB1, AT1G62975, KAN2, BPC6, AT5G56460, ABCG20,
AT1G72810, AT1G77040, AT3G26890, AT5G66860, AT1G69030, CLC-A, SAM1, AT3G50685, WNK1, PHT4;6, AT4G23330, AT2G20710, AT3G03700, AT5G61290, AT2G42930, AT1G23074, ATMAP65-6, COR15B, AT5G51880, AT1G11684, AT1G30300, AT5G62130, IQD28, AT2G30720, AT3G53190,
AT5G27095, AT1G22030, CDS4, AT3G55790, AT1G62840, JAL34, AT1G15470, AT2G42670, GONST5, AT5G50801, AAT1, AT5G53730, AT5G17510, AT3G24450, AT2G38260, AT2G07505, AT2G27140, BBX12, AAE15, AT4G26220, AT3G60710, AT3G18291, AT3G07730, AT3G48460, AT2G01550,
AT1G46552, AT5G46520, AT1G67890, AT3G10974, RBK2, AT1G72410, HAT3, AT1G47485, PGL5, AT4G28340, CHL-CPN10, AT5G13520, DGS1, CYC1BAT, DJ1F, AT5G48020, AT5G07170, AT2G15270, AT5G17500, AGP26, AT2G40660, AT5G49350, AT1G02650, AT1G22065, AT3G27600,
AT1G56230, CF9, MES19, AT2G36570, AT1G18415, AT5G35380, ATG18C, COBL2, AT4G34065, DEK1, AT5G06930, AT1G70750, AT5G02590, NRPB10, AT1G79170, AT3G29771, AT2G38410, RR2, AT4G14920, PDLP7, AT2G35760, ADAP, P4H5, AT2G21850, FUS3,
AT3G26134, TIF3H1, HTH, MED6, IQD31, AT3G08885, AT1G21530, AT3G53235, AT4G31360, AT3G06170, AT3G19320, UGT85A3, AT3G62960, AT2G17670, AT1G71866, HEXO3, UMAMIT13, DPB, AT5G50930, AT2G05310, YSL1, AT3G09735, IRE1-1, OTP85, SERAT2;2,
SAUR24, AT1G75810, AT4G13495, AT1G31720, AT2G29820, SDG25, AT2G37140, RPL23AB, AT1G01910, AT1G52620, AT1G48325, AT2G19130, AT4G31805, AT2G27460, AT1G48580, AT1G48980, AT4G05631, AT4G39750, AT5G25490, LACS4, AT5G11970, SMP2, AT5G65300, ATMIN7, ABCC2,
ABCG12, HSD3, AT5G19230, PDIL1-1, AT2G37820, AT1G31790, AT4G03230, AT1G66130, AT4G27100, AAP8, HAM3, PLDEPSILON, FAF4, TRFL7, AT2G28080, AT2G41770, AT2G22930, AT4G18250, AT1G34110, AT4G14350, AT2G43200, SBT1.3, AT4G18282, AT5G48530, AT1G69360,
AT1G07160, LSMT-L, AT5G04920, AT3G10439, AT2G11150, AT4G09040, AT3G13700, AT5G61660, AT1G29450, ILL2, ABCB18, AT2G35612, IBR3, PUM22, AT3G21530, ZFP1, AT3G29830, AT4G04460, AT5G26805, AT1G49520, TAF5, BGLU36, AT3G19890, AT2G01630, OPT2,
AT1G20550, AT1G18335, PSY1, EXT4, AT4G11990, PCFS4, AT2G34250, AT1G69610, IQD5, CIPK18, AT1G27670, SPK1, AT2G40270, FLD, CNGC10, MAN7, PnsB1, AT4G17483, AT3G07810, UMAMIT12, AT2G20550, FAB1, AT1G34470, TIC21, AT3G10860,
AT5G13400, AT5G41730, CSLA02, AT2G39950, AT1G33190, AT4G34975, AT1G28135, AT2G38500, SAUR63, AT3G45443, AT2G36500, ZDS, AT4G07780, AT3G02640, AT1G66235, MIR172a, AT2G31751, AT4G08450, AT1G06550, AT3G42910, U2AF35B, AT1G67328, RABA4C, TET8, AT2G46360,
AT2G41410, AT1G35270, GUS2, AT3G22570, AT1G35617, AT5G45480, AT1G31355, ATG18B, AT2G39400, AT4G03140, AT2G36632, AT2G19803, AT1G77330, AT1G36942, AT5G45275, PK1, DMP7, ERD1, EMB2745, INP1, KAB1, AT4G03610, MSL3, AT2G32275, AT1G31730,
AT3G47341, AT3G15300, AT1G12080, MYB19, AT1G50750, NPC3, AT5G60680, AT1G16515, AT2G46050, AT1G76120, AT1G12590, AT1G18240, SADHU7-1, AT3G18450, LHW, AIM1, AT1G02060, CYP81F3, AT2G17036, AT1G15120, AT5G04730, AT5G64780, EMB2279, AT1G35590, AT3G06665,
AT1G23350, AT2G34700, AT5G60580, ELF4-L1, MYB77, AT3G60420, HMGB6, AT1G30160, AT4G29690, AT1G19720, AT3G43220, XTH5, AT3G44160, AT3G07400, AT4G23030, SQD2, AT1G17300, IQD7, AT1G25550, AT2G34080, PGAZAT, AT3G14120, AT2G15260, MYB33, AT4G30090,
FLU, AT1G01230, AtSec20, AT2G13440, BAN, AT4G04520, AT4G22400, AT3G28220, AT1G08170, AT4G37110, AT4G03450, SUF4, AT3G42432, AT5G65440, AT5G26582, AT1G76370, AT5G25360, AT5G42660, MED21, AT5G01320, GAD3, ZKT, AT2G13125, c-NAD-MDH1, AT3G61270,
CNX2, AT1G75980, MYB56, AT2G41620, AT1G68070, AT2G22660, AT3G45320, AT1G51350, AT1G63870, AT3G27270, GPAT8, AT4G36750, EIF3C, PAPS3, AT1G19330, DOT1, AT3G42794, AT5G24313, AT1G11265, AT1G04680, MYB48, AT3G51370, AT1G30690, AT3G15115, AT5G57710,
AT5G57080, AT5G21222, AT3G05230, AT1G60900, AT2G36630, AT3G28720, ASAT1, FTSH1, AT2G48100, MIR167a, AT1G50870, AGP31, ELP2, AT4G16450, AT5G03490, AT4G02450, ANL2, AT1G53366, AT4G33230, CYCD4;1, AT5G12220, AT4G29980, RNR2A, AT1G65710, PSI-P,
AT4G22592, AT3G47670, AT4G12065, MYB109, TPS1, RDM4, AT2G25610, AT1G31150, ECT11, AT1G01170, NPSN12, MIR169b, AT1G28610, AT1G71730, MYB88, AT5G20120, GPX6, AT3G13820, AT2G08986, AT1G76250, AT1G73885, AT5G40500, AT3G26511, AT3G24730, SPP,
STP12, AT2G42860, AT5G28410, AT5G20130, AT1G34400, AT4G38250, AT1G65690, SIP4, ADT5, AT2G20725, EDR1, AT5G17610, AT5G66240, AT4G23370, AT5G51950, AT2G32240, AT5G63990, CIPK12, MSL9, AT2G17760, AT3G56740, AT3G01920, FLR1, PERK13, ABCB19,
ECA3, GALT1, YUC1, MYB32, AT4G08140, AT3G47090, AT1G04985, AT5G49470, CHR34, AT3G57890, AT2G39300, KT1, AT1G62870, PLDBETA2, MAC3B, RLP36, AT4G29100, AT3G46950, AT3G45810, EM1, AT5G35735, AT4G08090, PLMT, AT5G41265, PIL2,
AT5G66800, WOX1, PSAE-1, AT4G15970, AT3G45210, scpl28, AT2G43420, AT3G30742, AT3G28350, AT4G16980, SWI3B, PLP6, AT2G12557, AT5G03430, AT2G38544, CAT9, SYCO ARATH, PAO5, AT2G21120, CDF2, AT2G16660, PSBP-1, AT5G48657, AT5G61560, AT3G13270,
AT2G07300, UGT73C7, ARF1, LBD2, AT1G21973, AT5G18140, AT5G43100, EXPA13, AT2G34800, AT4G27052, PRA1.B2, GSTU9, AT2G41730, AT1G80000, AT4G15545, AT3G43571, EMB175, LBD11, IAA32, AT5G07400, YUC4, AT2G22650, SCR, TIM9, AT1G21150,
KCO2, AT5G66230, AT1G67148, CBF4, AT5G24260, AT4G39130, AT4G39860, AT2G30050, AT3G10680, AT1G16750, NUB1, AT1G74060, ENODL18, AT3G19663, LSH6, AT5G41620, PEX7, AT1G21520, PTAC18, AT3G42090, AT2G10900, GHS1, AT2G03550, RPF1, AT1G63100,
COBL11, AT4G13263, HHP3, GH3.4, AT2G34170, AT5G26717, SUVR2, AUG4, LHCA1, NFU5, AT2G01790, AT1G72240, AT3G28310, AT5G52160, TOP3A, ACL, AT4G17975, UGT71D1, AT5G61670, AT2G29600, SDP6, NAC075, AT4G10510, AT5G10460, AT5G19060,
AT4G07770, AT3G57580, MRN1, AT5G33402, AT5G10060, AT4G06700, YDA, AT4G25330, TAPX, AT4G30320, WRKY28, MPK16, COX10, DDL, SVP, AT4G11970, AT1G47330, FAR7, AT5G15610, AT2G41475, ERF13, ACC1, AT2G24320, DOF4.4, GSO2,
PERK7, AT1G43290, AT1G60680, ARABIDILLO-2, AT3G45840, AT1G29530, AT5G65240, AT1G25570, AT3G05685, Toc90, MFDX2, GA20OX1, VSR3, AT3G52870, NIMIN1, AT2G34730, AT5G67170, AT5G47950, AT2G42940, IMPL2, RPN5B, GPAT5, AT2G45610, AT3G04500, PTR1,
AT2G10810, AT2G40860, AT1G12290, PPC3, AT1G33780, RBOHA, AT1G14642, AT5G45650, AT2G25975, AT3G23090, AT1G12230, AT2G30940, AT1G77095, PHYE, AT3G42360, GAUT7, AT1G36630, AT1G13130, AT3G45935, FRA3, AT1G33900, AT5G25050, MIR161, LTP5, CIPK22,
AT2G21980, AT5G20610, AT3G03550, AT2G38790, CDT1, GSTU8, AT2G26920, FLP, CYP709B3, AT5G06540, PMT1, AT1G78780, AT1G61740, LSH7, AT4G22505, AT1G18060, AT3G05460, BETA-TIP, AT1G30030, AT5G41460, PLP4, EDA4, AT5G46170, LBD13, GTR2,
AT5G39410, AT5G48335, BXL1, OVA1, AT4G13760, AT4G16750, AT4G16610, IREG1, AT1G64870, AT4G23610, AT1G26911, AT5G51910, AUR1, AT1G69860, AT1G49850, NFS1, AT3G25990, AT3G55070, AT1G61600, AT3G08680, RMV1, AT5G02640, AT2G22380, AT3G20370, AT1G69890,
AT1G50691, AT3G47070, UGT73B5, SWEET17, STOMAGEN, HVA22K, AT2G38630, AT3G13840, AT3G13510, NAC036, AT5G59470, AT2G27770, AT5G40570, AT3G61750, AT5G58530, AT2G33680, AAO2, AT1G48060, AT3G50370, FIP37, AT2G18115, AT3G42796, AT4G11810, AT2G02030, AT1G76280,
AT2G36350, AT5G09240, AT1G48540, AT2G38980, XTH25, PIP2E, AT1G12180, FTRA1, AT4G01260, MYB115, AT1G07760, ATPMEPCRB, BET9, RAD51, AT4G24700, AT5G55510, AT5G51840, AT2G23755, AT2G10605, AT3G44400, AT5G55070, AT4G16630, AT1G61650, AT2G43720, AT2G26620,
AT4G22650, GPT1, FLA14, AT1G23960, AT2G24240, TTG1, AT4G36515, AT5G64401, TEM1, AT5G50360, AT5G51130, LP1, AT3G04160, SUVR1, Tic32-IVa, AT5G24890, AT4G23930, AT1G15730, PRA1.B4, AT3G19910, SGA2, LCR31, PXN, AT3G10060, AT4G38030,
AT2G19880, VIP2, AT1G05894, AT4G03820, AT2G20030, AT1G56220, AT3G60965, AT1G16810, AT1G48145, SWI2, AT3G18190, PMI15, AT1G01310, AT2G39520, BLH1, NFD4, AT2G39805, AT1G71870, CHR40, AT1G02590, AT2G26940, SAC3C, SMT1, ATA1, PLP9,
PSAH2, AT4G07583, AT2G04220, RNL, AT3G29767, NIK1, ABCG29, AT1G25390, AT3G21937, AT4G31020, RGF7, CPL3, AT4G34540, EXO70B1, AT4G17410, AT3G57500, SBH1, AT1G48095, RABA2D, UPM1, AT5G64090, AT2G01250, ARF6, AT2G43260, AT1G72880,
AT1G52565, AT2G25210, AT2G21380, PDLP1, RLP18, AT3G26000, AT4G29200, AT5G41590, AT2G26267, MSH1, VPS41, AT2G03915, AT1G65385, AT3G09160, AT3G30280, AT3G53560, AT4G30020, AT3G04721, AT3G51570, AT3G44716, AT5G24735, OSB1, SUVH3, BRX-LIKE3, AT4G24025,
AT1G04480, AT4G17718, AT3G42316, AT5G37340, AT5G11660, NFXL2, KCS1, AT1G42888, eIF4E3, VPS26A, AT4G22560, IREG3, AT4G13470, PAB1, AT1G11060, BBX18, AT3G26560, AT2G23945, AT5G38750, CYP72C1, PMZ, AT2G24750, AT3G14830, AT1G28600, PPa3,
NPQ6, LTA2, AT1G35350, TSB2, AT5G38670, UBP8, RABA4a, AT5G50000, AT3G27331, GBF4, AT5G16720, XTH4, AT1G01453, AT5G08500, 4CL5, AT5G03545, AT5G09880, UBC14, AT5G12340, AT4G32670, AT3G11385, AT1G21738, AT3G12955, MIR156c, AT5G40180,
AT2G30680, AT3G16780, AT2G44240, RPT2, RGP3, AT5G24230, WAG2, AT3G15110, AT3G03790, BIR6, THI2.1, PIP5K1, WIN1, AT5G16380, PLC4, EPR1, AT4G19750, AT3G53100, AT5G04020, AT4G18680, AT1G16940, AT4G01897, AT5G48050, MLP423, AT1G56660,
AT5G13030, AT1G57775, AT5G56370, AT4G18380, NS1, FAS1, APX2, AT4G14200, AT4G08570, AT2G43580, PAO1, AT1G65270, CRK36, ATNTH1, AT1G11230, AT4G14240, AT1G79600, AT1G29500, AT4G35530, MSRB9, CPN20, AT3G60580, PSK1, PYD2, AT4G23530,
CYP5, AT4G09875, AT3G07290, AT5G56730, NSI, AT4G19110, AT5G41190, AT3G04130, AT4G00560, HHP2, AT5G63087, AT1G67120, AT5G44360, AT5G26749, BHLH101, AT5G54661, AT2G23450, FAD8, AT5G44500, AT1G23200, AT2G30100, AT3G33530, AT1G73820, AT1G58643, AT5G37160,
AT4G07806, TIC, PLA-I{beta]2, AT2G30350, AT3G49270, LTP, CINV1, A/N-InvB, AT1G68810, AT3G19460, TPR12, MIR396b, AT1G28510, AT5G62960, PIP2A, AT1G07680, UBQ7, AT1G23890, AT5G24640, AT2G30960, AT2G42970, PP7, AT3G11310, AT2G02835, HEC3,
AT1G43680, AT1G63240, AT3G58510, AT4G05071, AT3G21410, AT3G43270, AT1G26450, VAR2, MKK6, AT3G49305, CYP72A8, AT1G02870, BOB1, BZIP60, AT4G12090, GRP5, AT3G12040, AT3G56930, DET2, AQI, AT1G16270, AT2G45161, AT5G61345, AT4G06646, AT4G16410,
AT1G36250, ACA1, AT5G56200, MSS1, AT1G42490, AT1G76070, AT2G06950, AT5G44380, AT1G25275, AT5G22620, SCRL3, PES1, CSLC12, AT3G49650, COQ3, AT4G10220, AGO6, MYB86, VAMP725, ARAC5, AT5G16920, PR-1-LIKE, ELI3-2, BLH3, MYB14,
chx28, AT5G44250, SWEET1, AT5G10960, AT2G17960, PP2-A13, AT3G13240, AT4G27657, AT4G36550, AT4G10925, AT1G06070, AT5G48830, AT1G30473, TOC120, AT3G01820, AT3G13965, AT5G60060, AT5G01380, AT2G32050, SCL13, AT2G41870, AT5G61190, AT3G08650, AT5G47430, AT2G04250,
5PTase12, ACX6, AT5G49334, IRX15-L, AT2G35585, AT2G47660, AT1G11340, AT1G48430, AT4G35120, AT3G47610, AT4G39760, AT5G01990, WAKL4, TOM3, CHLI1, AT1G10650, AT3G13594, AT2G40130, AT1G56090, AT1G29800, RAX2, AT2G15815, AT4G14415, CASP3, MKK4,
GAMMA CAL2, CYP71A28, AT1G79570, LSM3A, AT3G15480, GR, RH36, AT2G40113, AT1G26140, AT1G07970, AT1G54450, SPL4, AT2G38152, ATPI4K ALPHA, ATR2, SGF29a, AT5G33300, KDR, AT5G48175, AT3G18940, AT5G15254, AT3G09380, AT2G04495, AT1G49870, PDF1A,
AT2G10990, AT2G07100, AT1G45000, CESA4, AT5G43830, RIK, AT1G32090, CBL10, AT1G43690, BRU6, AT5G53930, AT5G39000, EMB2656, AT4G16580, KCS11, HKL1, SK42, AT5G60978, HO2, ACA2, TES, HAC5, AT3G58320, PAR2, AT3G29755,
AT5G02530, AT5G01734, AT1G32290, AT2G05670, AT3G55160, AT1G59630, AT4G33145, BCAT-1, AT5G07150, AT5G38520, SHA1, AT2G47500, WAK5, AT1G06340, AT1G49580, AT1G65190, TIM, arpc2b, HEMC, AT1G46984, RAV2, GolS5, AT5G42910, TCP14, ABCB24,
SHT, MYB108, AT4G27880, NAC057, AT4G32900, AT5G40900, AT4G09462, ACI1, AT2G15280, AT3G26770, AT1G09170, ICK1, AT1G74545, AT5G10020, AT5G48775, AT1G27990, AT1G40104, PLIM2b, AT5G45780, CYP704A1, WRKY55, AT5G45280, AT3G42420, SEC5A, AT3G26070,
AT3G33009, AT4G29310, AT2G29910, AT1G69570, AT3G03180, AT5G67050, AT3G24240, AT1G53200, AT2G43340, AT2G24060, AT1G56640, ORP2B, AT5G42670, LAC8, AT3G51510, AT4G25740, AT4G20760, HCC1, AT4G25390, CIP4.1, AT3G48400, AT5G02910, ROC5, AT4G05091, REME1,
KAT3, GDPD3, AT3G05130, PDK, AT2G47680, AT5G45030, AT2G47370, GGP1, AT1G77580, PREP1, AT1G65830, OMTF3, AT5G67540, AT5G50420, AT4G33890, AT2G23910, AT3G43990, AT5G38500, PP2-B12, AT1G54550, AT4G28830, AR192, AT1G67580, AT5G48060, CPNIFS,
PRR1, EMB2795, SKL1, SE, ORP4A, AT2G17190, AT5G51800, AT2G31690, Y14, TPPG, PS1, CDKC;1, AT5G47000, ALIS1, AT1G19450, AT3G43730, AT1G17970, SCL8, AT2G29000, AT1G63850, AGP12, AT1G47830, AT2G33950, AT1G74055, UGT71C4,
CYP706A1, AT5G26731, ARK3, RPA1A, HSP17.4, AT1G56390, AT1G28100, AGL91, AT4G38520, AT4G28480, DER1, AT3G01750, AT1G12810, AT4G19180, AT5G17980, AT4G00530, AT1G15175, AT4G10730, CRY3, AT4G04632, AT4G31441, PLL3, CHR17, VAP27-2, AT5G46200,
PEN2, AT4G19112, AT5G65570, SUVH2, AT5G04810, AT3G56480, AT1G72820, EXLB1, AT4G32560, AT5G46100, AT2G17030, NAC001, AT1G35625, AT1G58007, AT3G46600, CLE19, AT5G46270, AT2G27270, AT1G62305, AT3G01880, AT5G14602, MUR3, AT3G42180, GSL03, AT3G43442,
SD1-13, AT3G02315, AT4G02170, AT1G05040, AT2G24683, RPM1, AT5G22610, AT3G22670, RIP3, ARI14, MYB4, NPC2, AT1G01710, AT4G32475, AT5G46090, AT3G59660, AT1G67690, AT3G23330, KAO2, AT2G14200, AT5G03620, AT3G27520, GLDP2, AT1G15540, AT1G08910,
AT1G75570, AT5G54865, ABCG28, AT4G33120, AT1G17450, RR3, MAKR2, EXPA4, AT2G12462, AT2G26470, ATCSLA15, AT5G61990, RECA2, ASE3, WRKY71, NPR4, AT4G20000, AT1G23340, AT3G02390, AT3G58570, SMP1, AT3G46500, GIP1, AT3G30838, GT13,
AT2G37020, TPC1, bHLH093, AT5G64880, AT2G21190, AT2G15045, 4CL1, AT4G10480, AT1G75163, AGF2, AT3G14220, AT1G68500, ATB' GAMMA, AT5G21535, CYP98A3, AT3G19010, AT1G51770, AT4G08940, AT4G14135, AT2G19340, AT1G60370, BCAT3, AT5G62890, HON5, AT5G47800,
AT2G07395, AT1G05990, AT1G42070, AT1G51480, BBX31, NF-YA6, WRKY15, AT1G61280, AT1G62970, AT5G28200, AMT1;2, ARR9, AT1G04560, AT4G26210, AT5G65920, AT1G31983, AT2G39750, AT2G14910, AT4G02140, EBP, PTB2, SCPL11, AT4G23090, LACS2, AT1G66100,
AT2G38680, DRP3A, SCPL19, AT5G59670, UPL1, AT2G20100, AT1G13730, AT1G67250, LAC11, CPL5, RD21B, AT1G60480, AT3G30170, AT1G78500, TT7, AT1G61542, ASF1B, CCS52A2, RUG2, AT5G22440, AT1G11710, AT3G44330, AT2G26790, AT3G07950, PEN3,
FRS9, PD1, WAKL5, AT3G17640, AT4G08170, AT5G33421, AT2G48060, AT4G23050, AT1G22403, AT1G66760, FPS2, AT5G35560, DEAR3, NAGK, S1P, AT1G77131, AT1G12890, WSIP2, AT4G32140, AT3G26580, AT1G51530, PMD2, AT3G51090, AT1G48268, EXL4,
TSB1, ABCI16, MLH1, AT1G18310, PP2-B5, ATPD, SNX2a, AT1G80880, CDKD1;1, AT5G19630, EMB1586, AT2G27130, AT5G67385, AT1G26180, AT1G13750, BGLU29, AT2G45750, AT3G54470, LD, sks16, AT2G36295, TBL7, BCAT4, AT5G16567, SYP131,
AT5G17910, BR6OX2, AT4G31520, AT1G32928, AT2G19660, AT4G37440, AT5G24430, AT5G12110, AT3G12030, AT1G35535, SAM-2, AT5G23510, MEE29, AT3G59580, AT5G02370, AT5G50180, IAA19, AT2G46915, CRK21, COP1, AP1, MEF18, AT1G50930, AT1G60360, PHF1,
AT4G34588, AT2G40590, AT5G63830, AT3G59980, AT1G01725, AT5G38680, AT1G05350, AT4G16835, CYP79F1, bZIP43, AT5G51740, AT3G06035, AT4G39970, AT1G67420, AT4G36510, AT3G54910, AT3G33058, AT3G29120, AT2G18780, AT2G40350, PG2, GATA1, AT5G17600, AT1G75460, OPR2,
AT5G57950, CKX3, AT1G27420, AT3G48510, LACS3, MIR869, ATG2, TBL39, ATRAD17, SSP4, DUF8, AT2G27630, AT3G57958, AT1G12775, AT2G27290, AT4G01460, IQD6, AT2G36970, IRX14-L, SUN2, AT1G64270, AT3G53380, MIZ1, AT2G13630, AT4G22810,
AT2G25920, UGP1, MYB39, AT5G18260, PSRP3/1, AT1G27880, XRN4, AT3G26605, SDG16, EXPA17, AT2G45620, RPS15, AT5G46417, LPPbeta, scpl25, GDH1, HOL3, HSFC1, AT2G28980, NRT2.6, AT3G49220, AT4G37690, RBL, AT5G24790, AT4G07965,
AT1G53800, AT3G15680, LON2, AT1G76580, NPU, AT1G30440, PDLP4, AT5G23920, AT5G62650, MYB72, AT2G44210, AT5G51770, AT3G15250, AT1G43005, CYP86C1, AT5G56975, AT2G35360, AP3, cpHsc70-1, AT5G51400, EMB2217, MYR2, SUT4, SHN2, AT3G09200,
FAP2, CYP707A3, AT1G74990, AT4G37570, AT1G30475, ABCG21, AT2G10020, NAC045, SBP2, AT3G57120, UCNL, ENP, AT2G37195, CYP86A8, AT1G33930, AT3G09980, AT5G49800, AT4G09640, AT5G13810, TET3, AT3G21040, CLA1, AT4G23720, AT1G09390, CHY1,
AT5G55750, AT3G59210, PUP14, AT1G48680, AT1G31710, AT4G14780, AT5G26220, LOG2, AT4G34419, PAP1, AT2G13690, AT1G73480, AT3G45090, AFB5, IRX9, AT5G67430, CKL13, AT5G01780, AT3G13980, BGAL2, TPPB, AT5G51030, AT5G10830, ABCB20, EMB3135,
AT3G26040, CRT1b, AT2G03640, XTR6, ATCAD4, AT4G08850, EXPA7, AT4G19740, ALMT1, AT3G04717, AT3G42350, AT2G12630, PBD1, SUMM2, AT4G08028, RABA1d, AT1G20320, AT4G25890, LOJ, AT1G03920, MTSSB, AT3G46920, ABCG32, AT1G64620, AT3G01690,
AT4G14368, YUC5, TUB6, AT1G13190, GATA16, AT3G45050, PROPEP3, PLP5, BGAL4, AT2G44830, AT5G47400, AT3G20760, AT3G49790, AT2G12410, AT4G09450, AT2G36810, AT1G76400, AT4G31210, TMO6, AT2G01240, AT1G55030, AT2G18560, AT5G41710, LHCB2.3, AT5G65533,
BCE2, AT5G56610, HO4, AT4G26120, AT1G33430, AT2G17210, AT4G17453, AT1G69430, AT2G47820, AT3G22350, AT3G06868, AT4G34660, RPB5D, ABH1, GH9C2, AT4G09830, DOT3, APA1, AT1G33700, AT4G26010, AT1G53930, AT5G35111, WOX2, AT4G18425, JAZ3,
AT3G55420, AT2G16367, AT1G70100, AT3G49645, TRM25, RUS1, AT5G52150, AT4G18501, NRB4, IWS1, AT1G06590, AT3G59860, AT2G44940, CSY1, ASD1, PUP11, AT2G27900, AT5G38200, AT3G01350, AT1G60410, AT3G19615, AT3G52527, AME3, AT2G42980, PEX14,
AT2G26600, AT5G22720, AT1G33607, AT3G42610, SOS3, AT4G10810, AT1G47495, AT5G23890, ADK1, MIR164b, SRO1, HVA22J, AT3G11560, IAA1, ROC4, LCR15, AT1G01225, UBQ12, ABCG3, ABIL3, AT5G52145, AT3G43726, AT5G47030, VLN5, RAD50,
EHD1, AT5G61520, RHS13, AT2G03970, AT5G38700, AT1G26900, AT1G63290, AT5G10420, AT1G17495, LBD21, AP19, AT3G41768, HON4, AT2G40820, AT2G29040, AT2G43960, FTSH11, TRM20, UGT71B5, AT1G48745, AT1G68490, WRKY25, ATATH8, ELF5A-1, AT2G42050,
FD3, MIR825, AT4G25670, AT4G13710, AT3G20975, PHB5, AT2G06822, PRP39-2, AT2G30430, AT4G31460, ABCB29, AT5G55620, AT4G15960, AT1G24360, HRD, AT5G40510, RHS14, AT5G38320, AT4G30790, THA1, AT3G47550, AT2G43440, AT5G14560, AT5G17250, AT3G10770,
ERF1-2, AT1G75170, ZFP8, AT5G01610, RLP12, AT1G63560, AT5G34925, SULTR2;1, AT5G13610, FMO, AT5G65166, AT3G25715, AT2G31215, AT5G52960, AT5G51790, AT3G06640, AT5G55220, AT5G60140, VAMP723, AT1G74750, AT3G60920, AT1G13350, AT4G34265, LCR41, AT5G11880,
ECA2, AT5G03180, AT2G31050, AT2G07570, AT4G18815, NPC5, AT4G35785, CAT8, AT1G56710, PGSIP5, EMF2, AT5G49180, AT5G36296, ECT8, PH1, CKL6, E13L3, PRPL28, CHR4, AT1G27530, JAZ12, AT5G61865, AT1G79720, MEE47, AT5G05282,
CHX9, NPSN11, AT2G46780, MP, AT5G23750, AT5G19920, AT1G03180, AT4G08960, AT1G67360, CYP705A16, MAC3A, AT3G60450, AT3G27250, TIC55-II, AT5G33420, AT2G22270, AT2G04930, VPS24.2, AT3G49830, PUP3, CAT6, AT4G03923, CIPK19, RD26, AT5G23155,
SWEET3, AT5G34871, AT4G28350, LIS, SYP73, AT1G15830, LARP6a, RGS1, AT4G30150, CHR5, CLE17, AT4G10050, AT5G64343, AT5G53700, AT5G67290, RBP47C, AT5G57610, AT3G14560, DHS1, AT5G46640, AT1G33950, AT2G37480, ABCG7, AT2G17710, PAR1,
NUDT5, RUL1, AT2G11410, TH1, AT2G01755, CNGC16, AT4G31860, PHT4;2, BGAL7, AT3G03080, SCPL45, PETE1, AT3G24260, GPAT1, AT5G06050, AT1G33510, AT3G11490, cpHsc70-2, AT3G10840, UGT84A1, MYB45, AT1G54260, LpxK, AT5G12420, AT3G11395,
AT5G24460, AT3G47050, HRS1, SMO2-1, SEH, AT5G59990, AT2G30925, AT5G66010, ECP63, OCT3, AT3G59120, EDS1, PFA-DSP3, AT2G21290, AK-HSDH II, AT3G31430, AT1G52200, SRF1, AT1G48670, AHP1, WIP3, NTMC2T5.2, AT5G52500, AT1G33530, CRF4,
AT1G29190, AT1G26330, GRF5, AT3G43654, KCO6, AT1G24030, AGY1, CYP735A2, ERD9, DOF4.3, AT3G62820, Erv1, UVR8, TBL15, CYP82F1, MYB114, AT3G04230, CYCA1;1, LOX6, AT2G14690, AT2G40280, TBL8, AT3G50835, ORC2, AT1G75590,
ACYB-2, MSD1, AGP23, AT3G22730, CLASP, AT1G27150, AT1G01150, MTHSC70-2, AT3G25795, AT1G72900, AT5G11640, AT5G26800, TPS02, AT5G16500, THO7, AT5G25840, GSTU15, ENDO5, HCF244, AT1G27000, AT1G77992, AT5G21070, SPDS1, ADR1, ASA2,
RFI2, AT3G14025, ARF8, AT2G13120, AT4G37900, AT3G22150, AT1G23050, AT4G29950, AT5G35910, AT1G79190, NUFIP, AT4G18280, AT5G56040, PSS1, CYP702A6, AT2G28400, AT3G29040, AT1G72550, SLP3, AT4G25610, MEE22, CGLD27, CYP79B3, AT3G02860, AT1G67880,
STY2, AT4G14000, AT5G23910, AT1G51355, AT4G36700, KUP3, AT2G29360, CLV1, AT2G41451, CSDP1, UNE2, RAD23C, AT1G62090, AT2G02880, AT5G46770, COX15, NOA1, AT3G29430, AT5G38910, AT5G59700, LURE1.2, AT5G37990, AT1G28390, AT1G36490, AT2G31100,
AT3G58380, AT4G10950, AT4G26880, ABCI15, RL2, AT2G01800, AT1G65720, AT4G10070, BGAL8, TCP24, GDI1, AT3G09700, AT5G26830, PRS3, LCR45, TIL, AT1G12570, SIP1;2, AT4G34280, AT2G13420, ALPHA-SNAP1, AMI1, AT4G27300, ABO1, ARA12,
AT2G22335, DML3, AT3G29760, AT5G04830, AT3G48970, LAC12, AT3G50280, IDL4, AT5G23950, AT1G22490, UMAMIT8, CYP96A11, AT3G12210, AT3G21120, ABCB1, AT1G50659, AT3G26130, DEAR2, AT3G21590, AT1G20967, AT1G47350, AT3G43230, AT3G62240, POM1, AT1G11905,
AT1G64880, AT5G57060, ChiC, AT2G26100, LIG6, AT3G15610, AT1G06700, AT3G26140, AT5G44710, AT4G13990, AT1G30630, emb1220, AT3G27770, AT2G03821, AT2G40700, AT4G36945, AT1G73160, AT2G05115, MYB305, AT4G26870, AT4G02090, SCRL21, AT2G04042, AT2G03950, AT5G28821,
AT3G29797, AT1G55928, AT4G00670, CFIM-25, EXL5, Prx37, LTP12, AT2G41710, AT3G23370, AT1G31072, AT3G52130, AT4G38100, AT4G22580, EXPB1, AT1G63840, AT1G35360, AT2G28660, DAF1, AT3G13590, AT5G11250, CYP96A13, AT1G72780, CKI1, AT5G62360, UMAMIT6,
DOGT1, AT1G35186, ACLA-3, AT4G05018, OVA2, AT4G33660, ERF1, AT4G13400, AT1G80280, AT1G05920, AT3G01710, AT5G34780, AT3G46610, MDP40, UGT71B8, ADF4, AT4G38940, ACBP5, MOS11, MIPS2, AT5G27110, RGL1, AT2G41040, MYB104, BPC5,
AT2G38370, AT1G05140, AT5G50290, ABCC12, AT2G34200, AT5G66180, AT3G52260, CEP1, AT2G21725, AT1G80120, AT1G21730, SAR1, AT3G53930, AT3G61825, AT1G20816, AT1G32280, BBX29, AGP19, NF-YC9, AT3G32040, GR-RBP1, CP1, AT1G16770, BAM1, AT3G61280,
WIP1, LCR10, AGP3, AT3G57030, AT4G13050, AT4G01150, AT1G12330, AT4G01090, AT1G18780, AT1G68440, AT1G52100, MES3, AT3G44280, GLP10, AT1G77340, AT4G27870, AT5G55010, CST, AT3G10720, AT2G07320, AT1G05030, emb2739, AT2G41445, KCR2, GSL04,
AT2G47350, PRMT4A, AT2G43660, ATTPPA, AT1G23620, AT4G35850, CID3, AT3G33215, GID1A, AT3G07215, AT1G11820, LOL1, AT5G25070, AT1G25430, RIBA2, CIPK21, AT1G74088, UCN, AT1G16500, AT4G37880, TPD1, MYB1, AT3G02790, PUB9, HDA2,
AT1G08180, AT2G42520, SEC1B, NUDT8, AT5G03700, LEP, hemb2, AT1G16870, AAP1, CYP708A2, AT1G80020, AT4G18340, AT1G74120, AT3G24180, HDA7, SFGH, AT5G06190, AT5G48790, POP4, AT1G11300, AT2G29780, AT5G27830, FRA1, AT3G07550, PUB13,
AT2G32210, AT5G53080, EMB1006, ASL1, EMB3123, AT1G72060, AT3G28295, NAC015, AT2G39850, NFD3, MAP1C, AT3G63240, AT1G03390, LPR1, MYB84, AT4G30840, AT3G46482, AT1G41855, LUL1, EB1B, AT5G44568, AT4G21620, AT4G26255, AT2G24330, DGR1,
AT3G49540, TIM23-3, AT4G17505, EMB1290, AT3G32031, PGI1, IAMT1, MLO14, AT1G53190, AT3G14740, AT4G16490, AT1G06640, AT5G37550, LACS1, POK, AT1G79100, AT1G32920, PROT1, CSLA10, AT3G20690, AT4G18422, AT3G01322, CSTF64, AT2G28130, AT1G07901,
AT5G05050, MAP70-2, AT5G39990, RIC4, AT1G77810, ACT2, AT2G20420, MYB116, SOS5, REF6, KP1, AT4G32910, HFR1, AT3G15380, MEMB11, AT1G57670, MYB83, FAB1B, AKR2B, ECT9, CHC1, CYP705A33, AT5G51055, AT4G38860, AT3G59850,
AT2G17050, AAE2, AT5G47530, AT5G53451, BAM4, NF-YC7, AT3G48080, AT2G19140, CBSX3, DPE1, CYP705A1, AT5G57070, AT2G27670, MDAR4, RRP41, ACC2, EMB1303, AT1G74300, BGLU1, AT2G15810, PGSIP4, AT3G26539, AT5G38820, VGDH2, AT3G58210
